Gene list: Atrophic Acne Scar
Species: Homo sapiens
Database: Harmonizome dataset DisGeNET Gene-Disease Associations
Link: https://www.disgenet.org/browser/0/1/0/C1274728
Set type: disease
Association: gene-disease associations curated from genetic association studies
Measurement: genetic association by data aggregation from genome-wide association and other genetic association studies

Genes (13):
PSPN, SMIM10L2A, ELN, MSMB, PSPH, REG1A, STXBP3, PYCARD, SMIM10L2B, BPIFA2, STS, RIDA, EGF
